Organism: Danio rerio
Source: Gene Ontology annotations
Aspect: biological process
Evidence codes: IMP mutant phenotype

Genes annotated directly (1):
- sema3d (sema domain, immunoglobulin domain (Ig), short basic domain, secreted, (semaphorin) 3D): acts upstream of or within, IMP PMID:16860789

GO term: larval heart development
The process whose specific outcome is the progression of the larval heart over time, from its formation to the mature structure. In Drosophila the larval heart (dorsal vessel) is a continuous tube of mesodormal cells that runs beneath the dorsal midline of the epidermis, divided into an anterior aorta and a posterior heart proper.
Identifier: GO:0007508
Parent terms: is a heart development; part of larval development
